ECM10
Saccharomyces cerevisiae, Enrichr library PPI Hub Proteins

Set type: proteins that physically interact with the named protein or belong to its complex
Resource: http://amp.pharm.mssm.edu/X2K

Genes (492):
LSC1 BIG1 GIC1 CHD1 PKC1 NDC80 SRB5 SKI7 CET1 SMD1 SRM1 SPA2 SAY1 ISW2 IMD4 ADH1 TEC1 RPG1 TOR1 AI1 SER1 PAC2 GLT1 ILV2 HHT1
IMH1 HAT1 ROD1 PRK1 SSA3 DDC1 NTA1 GCD11 DUO1 ULS1 DPL1 PDR3 CCA1 SWR1 BOI2 ECM10 RPR2 JLP1 CDC7 YPK2 SRP72 CDC73 CAF130 MDJ1 PFS2
TIM23 CIN1 MEC1 RNR1 COG3 MSW1 RPS26B FKH2 SSB1 LAS1 RPS22B ATP12 DBP10 ECM5 TIF3 ATG21 RCR1 TFC6 STI1 GDS1 LRE1 DFM1 NUP159 URA3 MMS1
ARL3 CNA1 RAD26 AIM3 RET1 TVP38 GLO1 CNS1 RTT109 SWI4 HOF1 CDC37 OST3 CBC2 NCP1 SNF1 SSE2 KIN2 TGL5 POB3 PPH21 LAP2 ESC2 MOT1 MNT4
SCJ1 BRX1 TAF12 TPD3 STO1 REX3 ATG12 CIN8 OCA1 TIF4631 PFK1 CTS1 FIG2 DHR2 BNR1 IML2 SEC28 ECM29 SEC31 REB1 MVP1 MTR4 DOT1 IFA38 YDJ1
CLN2 ALT2 CFT1 UBP7 DBP9 ATG2 UTP8 RPA2 MST1 RFA1 AIM23 SSA4 BAS1 MRPL40 ARP5 NMD2 SAP185 DIA4 YML6 CCL1 HFD1 ACK1 INP54 IML1 YAP1801
AIP1 ALD2 PSK2 TOP1 BUD6 CPR7 ELA1 PBS2 PRE8 MSG5 UBP5 MLC1 HSL7 UBP6 MRPL9 EMC5 PRI2 PDS5 SML1 LEO1 GPI13 YKU80 SAC1 BIT2 SKM1
ADY3 SWH1 GDE1 NUD1 IOC4 COS9 SMC6 POL3 PEP1 SMC1 SLX4 MET6 SBA1 RTT103 SNU66 PRP8 BLM10 SST2 MUK1 SUR2 TOP2 RPL15A SGT2 URA2 AKR2
GYP5 THS1 MFB1 MRP7 RPL19A POX1 YTA6 KEL3 SYG1 SPC110 SMC5 ECM18 SWD2 MSH1 SLI15 SPF1 STE24 BBC1 OSH2 PDC1 RRP45 RPL22A ERP1 MAL12 PST1
HCH1 ARP3 STH1 STE12 YHC1 EAF7 HMS2 UBC8 ISW1 TDP1 TOS1 ROM2 RPT3 RPC40 SRB4 MNN1 MIP6 SAM2 FAP1 UTP10 SET3 MSS51 SUP45 RRI1 BCD1
TDH3 SLN1 UBP10 SMC2 TIM44 DBP5 NUP120 GIN4 VMA1 ESC1 GIP3 MRF1 DPH2 BUB1 YPS3 UTP4 SPT16 FBA1 UFD2 VID30 NTH2 PCL5 PPH3 FES1 ILV3
RFA2 CEX1 SAM50 ENT5 PAN5 HSP78 PIL1 RFC3 SKG3 CDC21 SWC7 CBP3 AIM21 LIP5 MYO1 SSA1 GET1 BSC5 HFA1 TSC11 NAS6 FUS1 RPC19 SCC4 HPR1
KCS1 CTF4 HRB1 RPC53 PDI1 FAS2 FOX2 CBK1 PFS1 PET111 RNT1 RIC1 CYB2 PUP1 HTA2 TAM41 XRS2 RTT101 CCP1 HRT1 NGG1 ECM16 MCX1 TUM1 TRF5
MCM4 OXP1 RPS6A CRN1 HSH155 CSR1 HST2 RAD51 SOG2 ALG12 TAO3 RPN9 NIP100 NDT80 MLP1 SPP382 FMT1 SEM1 SET2 THI21 PRP43 POL2 UPF3 CDC16 SPT5
CLU1 LST4 RPS0A MIS1 DPH1 TAH1 HFM1 RPN1 SAM4 MLP2 MPH3 NAP1 NOC3 GAR1 MRPS5 TIF1 RPF2 EMI2 AAD10 ITC1 SMY2 CFT2 PPH22 PIB2 PRP40
RPP1 LIP2 HRD1 ARX1 LAM1 REV3 BUD7 RSM7 SSE1 XRN1 NOP7 RAD33 CLA4 PUS7 RAD59 TEF1 APD1 ARP2 CDC13 RAI1 ZDS1 YRM1 RIX7 RPC17 FMP32
SNT1 SIR1 SUP35 GGA2 TRS31 CKA1 CDC19 TUP1 RPM2 PYK2 HEM13 ORC6 SHE4 MET4 TPS3 PRT1 RTG2 RCY1 PGK1 CDC9 HTA1 RAD24 RKM3 PAU16 RAD1
LTE1 LYS21 PFK26 ERG3 SSA2 FAR3 SSD1 GPD2 CPR6 CWC22 PUF6 RVS161 VOA1 RPS0B BUD3 PAM1 TRL1 IMG2 ARO1 SME1 UTP18 CYS4 RIT1 UTP14 CSM3
TOF1 STR2 CDC53 SRP14 KTI11 GAL3 MIA40 NEW1 ENO2 KEL1 MET5 MRPS28 PIG1 ENA5 TAF8 RAD50 GCN2 NTG1 JHD2 THI6 ENO1 PHO80 HSP60 FRS1 VPS3
YPS6 CCT4 SAC3 KAR2 AMA1 SPO74 TAL1 SIR4 MRS1 YTA7 LSM2 SXM1 SKP1 DIN7 MED4 DOP1 UBP2
